Organism: Homo sapiens
Source: miEAA, miRPathDB Reactome mature

microRNAs (61):
hsa-let-7e-3p, hsa-miR-1-3p, hsa-miR-103a-3p, hsa-miR-105-5p, hsa-miR-106b-5p, hsa-miR-124-3p, hsa-miR-1296-5p, hsa-miR-130a-3p, hsa-miR-130b-3p, hsa-miR-132-5p, hsa-miR-142-3p, hsa-miR-148a-3p, hsa-miR-149-5p, hsa-miR-152-3p, hsa-miR-155-5p, hsa-miR-15a-5p, hsa-miR-15b-5p, hsa-miR-16-5p, hsa-miR-17-5p, hsa-miR-186-5p, hsa-miR-193b-3p, hsa-miR-195-5p, hsa-miR-19a-3p, hsa-miR-20a-5p, hsa-miR-20b-5p,
hsa-miR-299-5p, hsa-miR-301a-3p, hsa-miR-301b-3p, hsa-miR-30a-5p, hsa-miR-30c-5p, hsa-miR-324-3p, hsa-miR-34a-5p, hsa-miR-3666, hsa-miR-3678-3p, hsa-miR-382-3p, hsa-miR-424-5p, hsa-miR-4295, hsa-miR-432-5p, hsa-miR-451a, hsa-miR-4524a-5p, hsa-miR-4524b-5p, hsa-miR-4690-5p, hsa-miR-493-3p, hsa-miR-503-5p, hsa-miR-519a-3p, hsa-miR-519b-3p, hsa-miR-519c-3p, hsa-miR-519d-3p, hsa-miR-569, hsa-miR-597-3p,
hsa-miR-648, hsa-miR-651-3p, hsa-miR-6716-5p, hsa-miR-6724-5p, hsa-miR-6773-5p, hsa-miR-6853-3p, hsa-miR-8053, hsa-miR-92a-3p, hsa-miR-93-5p, hsa-miR-99a-3p, hsa-miR-99b-3p

microRNA set: Membrane Trafficking
